Set: glutamate metabolic process (GO:0006536)
Species: Caenorhabditis elegans
Database: WormEnrichr library GO Biological Process AutoRIF
Set type: genes linked to the term through PubMed papers that mention both

Genes (61):
idh-1, oxi-1, eat-4, nas-37, avr-14, inx-1, flp-2, rac-2, skn-1, casy-1, vglu-3, mig-14, rab-6.1, ubr-1, mgl-1, cmk-1, egl-9, pgp-1, rol-6, hsp-90, mig-2, crh-1, rab-6.2, npr-9, H08J11.2,
tra-1, gcs-1, daf-16, aat-1, ced-10, pdf-1, egl-1, nmr-2, odr-3, syd-1, frpr-18, glr-1, hsp-70, lin-32, ckk-1, glr-5, gpa-3, swip-10, dmd-3, hlh-8, gspd-1, unc-3, lig-4, cep-1, hsp-6,
nab-1, slo-1, acr-2, dnj-17, atp-1, pmk-1, F44E2.3, unc-25, vglu-2, ddo-3, hsp-1
